# Pituitary_gland_tumor_cell

Organism: Homo sapiens
Source: Enrichr library Jensen TISSUES
Set type: genes or proteins expressed in a tissue or cell type
Resource: http://tissues.jensenlab.org/

Genes (27):
ACAP1, ARHGAP5, BKGD, COMMD10, COX16, DDX46, EIF3K, FKBP7, GTF2H2, IL36A, LILRA4, MRPL42, MRPS18B, MRPS33, NNAT, OCIAD1, OLA1, PRKAR1B, PTTG1, PTTG2, RNFT1, SAR1B, SGPL1, TMEM14A, TRAPPC4,
WDR83OS, ZNF432
